microRNA set: transport vesicle membrane (GO:0030658)
Species: Mus musculus
Database: miEAA, GO Annotations indirect mature

microRNAs (30):
mmu-miR-466p-5p mmu-miR-297c-5p mmu-miR-297a-5p mmu-miR-466a-5p mmu-miR-466l-5p mmu-miR-9-5p mmu-miR-204-5p mmu-miR-425-5p mmu-miR-466i-3p mmu-miR-24-3p mmu-miR-1187 mmu-miR-340-5p mmu-miR-362-3p mmu-miR-216a-5p mmu-miR-223-3p mmu-miR-466i-5p mmu-miR-329-3p mmu-miR-466k mmu-miR-511-3p mmu-miR-301b-3p mmu-miR-339-5p mmu-miR-1198-5p mmu-miR-466d-5p mmu-miR-466e-5p mmu-miR-760-5p
mmu-miR-324-3p mmu-miR-15a-5p mmu-miR-297b-5p mmu-miR-216b-5p mmu-miR-34b-5p
